Organism: Homo sapiens
Source: miEAA, NPInter mature

microRNAs (25):
hsa-miR-1225-3p hsa-miR-1305 hsa-miR-155-3p hsa-miR-181a-3p hsa-miR-181b-5p hsa-miR-181c-3p hsa-miR-181d-5p hsa-miR-186-3p hsa-miR-202-3p hsa-miR-301b-3p hsa-miR-323a-3p hsa-miR-328-3p hsa-miR-33b-3p hsa-miR-362-5p hsa-miR-374a-3p hsa-miR-374b-3p hsa-miR-4262 hsa-miR-4292 hsa-miR-455-3p hsa-miR-500b-5p hsa-miR-515-3p hsa-miR-519e-3p hsa-miR-543 hsa-miR-548c-3p hsa-miR-548q

microRNA set: PRPF40A
